Set: ventral striatum
Species: Homo sapiens
Database: Harmonizome dataset TISSUES Text-mining Tissue Protein Expression Evidence Scores
Description: Those portions of the striatum located generally inferior to a plane representing the anterior commissure; includes the nucleus accumbens and some nuclei of the olfactory tubercle; may function in motor activities with emotional or motivational origins. (BRENDA Tissue and Enzyme Source Ontology, BTO_0004702)
Set type: tissue
Association: protein-tissue associations from automated text-mining of biomedical literature
Measurement: association by text-mining

Genes (128):
DRD2, PDYN, TH, PENK, RASGRF2, DRD3, SLC6A3, FOS, DAD1, TAC1, OPRM1, CALB1, CHAT, NTS, COMT, ACHE, NPY, SLC18A2, PPP1R1B, DRD1, ANKK1, DRD4, GABRG1, WFS1, ADORA2A,
NDUFAF2, SLC6A4, ZNF503, GRM5, CREB1, SLC35D3, SLC17A6, LSAMP, PVALB, GRM1, CHRNA4, HCRT, DDC, ISL1, NPAS2, RNF17, PTBP1, LOC102724852, FAAH, SMUG1, NPS, MAOA, MC4R, SLC29A1, CXXC1,
CCK, RGS9, CRH, CNR1, PORCN, ACER3, STX8, GDNF, IREB2, RGS7BP, SOX1, GRIN2B, HTR7, OPRK1, GRIA1, CALB2, CNOT2, SDF4, GAD1, MFGE8, HTR1A, SLC2A3, NLGN3, GAD2, DLAT,
SLC17A7, FOSB, PRKCZ, GLRA2, DARS1, SYT7, SETDB1, IRF6, LHX8, LEP, PLEKHB1, ARRB1, SST, ABCE1, OXTR, CALCB, NPY2R, IAPP, NKX2-1, PSENEN, NTN1, DST, PDE8B, PITX3, GCH1,
SLC8A2, MAP9, BLOC1S6, EPHA7, HOPX, GHRL, CKAP2, NADK, PDE10A, DISC1, ADCY5, ADRA2C, DCC, NRG1, LSS, GDA, SYP, SLC17A8, HTR3A, NR4A2, MCHR1, FGA, BCHE, GALR1, ACD,
SLC3A1, CDK5, RAMP1
